XRN2 (5'-3' exoribonuclease 2)
Homo sapiens, TransmiR v3, ChIP-seq

Level 1: binding at a predicted promoter (46):
hsa-mir-10396a, hsa-mir-10a, hsa-mir-12136, hsa-mir-1244-1, hsa-mir-1302-10, hsa-mir-1302-2, hsa-mir-1302-3, hsa-mir-1302-9, hsa-mir-1470, hsa-mir-191, hsa-mir-22, hsa-mir-23a, hsa-mir-24-2, hsa-mir-27a, hsa-mir-3133, hsa-mir-3138, hsa-mir-3143, hsa-mir-3150a, hsa-mir-3153, hsa-mir-3178, hsa-mir-3190, hsa-mir-3193, hsa-mir-3622a, hsa-mir-3648-2, hsa-mir-3675,
hsa-mir-375, hsa-mir-3912, hsa-mir-425, hsa-mir-4530, hsa-mir-4666a, hsa-mir-4745, hsa-mir-4751, hsa-mir-5087, hsa-mir-5188, hsa-mir-5693, hsa-mir-6077, hsa-mir-613, hsa-mir-615, hsa-mir-6515, hsa-mir-663a, hsa-mir-6740, hsa-mir-6755, hsa-mir-6762, hsa-mir-6833, hsa-mir-6859-2, hsa-mir-7111

Level 2: binding at a promoter supported by high-throughput data (43):
hsa-mir-4449, hsa-mir-3680-1, hsa-mir-8072, hsa-mir-1254-1, hsa-mir-324, hsa-mir-5695, hsa-mir-107, hsa-mir-6859-3, hsa-mir-4459, hsa-mir-937, hsa-mir-4498, hsa-mir-1302-11, hsa-mir-5697, hsa-mir-4512, hsa-mir-4651, hsa-mir-4485, hsa-mir-4723, hsa-mir-1539, hsa-mir-1304, hsa-mir-491, hsa-mir-636, hsa-mir-6514, hsa-mir-3181, hsa-mir-4315-1, hsa-mir-637,
hsa-mir-6775, hsa-mir-4647, hsa-mir-1292, hsa-mir-6732, hsa-mir-5047, hsa-mir-1248, hsa-mir-3917, hsa-mir-4639, hsa-mir-320a, hsa-mir-3064, hsa-mir-6859-1, hsa-mir-6848, hsa-mir-581, hsa-mir-6721, hsa-mir-6835, hsa-mir-612, hsa-mir-589, hsa-mir-6768
